PLOD3
Homo sapiens, Harmonizome dataset NURSA Protein-Protein Interactions

procollagen-lysine, 2-oxoglutarate 5-dioxygenase 3. The protein encoded by this gene is a membrane-bound homodimeric enzyme that is localized to the cisternae of the rough endoplasmic reticulum. The enzyme (cofactors iron and ascorbate) catalyzes the hydroxylation of lysyl residues in collagen-like peptides. The resultant hydroxylysyl groups are attachment sites for carbohydrates in collagen and thus are critical for the stability of intermolecular crosslinks. Some patients with Ehlers-Danlos syndrome type VIB have deficiencies in lysyl hydroxylase activity. [provided by RefSeq, Jul 2008] (NCBI Entrez Gene Database, 8985)

Link: http://www.ncbi.nlm.nih.gov/gene/8985
Set type: interacting protein
Association: protein-protein associations by co-occurrence of proteins in complexes recovered using IP-MS
Measurement: protein complex by immuno-precipitation followed by mass spectrometry

Genes (1):
- PLOD1 (procollagen-lysine,2-oxoglutarate 5-dioxygenase 1)
